Organism: Schizosaccharomyces pombe
Source: Gene Ontology annotations
Aspect: biological process
Evidence codes: IBA biological aspect of ancestor; IC inferred by curator; IEA electronic annotation; IGI genetic interaction; IMP mutant phenotype

Genes annotated directly (16):
- ags1: involved in, IMP PMID:9689051; IBA; IEA
- bgs1 (primary septum and spore wall linear 1,3-beta-glucan synthase catalytic subunit Bgs1): involved in, IMP PMID:12356913; IMP PMID:9401022
- bgs3: involved in, IMP PMID:12582133
- dcw1 (mannan endo-1,6-alpha-mannosidase): involved in, IBA
- dfg501 (mannan endo-1,6-alpha-mannosidase): involved in, IBA
- dfg502 (mannan endo-1,6-alpha-mannosidase): involved in, IBA
- knh1 (KRE9-like protein): involved in, IC
- mok11: involved in, IBA; IEA
- mok13: involved in, IEA
- mok14 (spore wall alpha-1,4-glucan synthase, meiotic Mok14): involved in, IEA
- pck2 (protein kinase C Pck2): involved in, IMP PMID:7929623; IEA
- pvg1 (Golgi pyruvyl transferase Pvg1): involved in, IC PMID:15173185
- pvg2 (Golgi 4,6-pyruvylated galactose (PvGal) residue biosynthesis protein Pvg2): involved in, IC PMID:15173185
- pvg5 (Golgi 4,6-pyruvylated galactose (PvGal) residue biosynthesis protein Pvg5): involved in, IC PMID:15173185
- rgf1 (RhoGEF family guanine nucleotide exchange factor Rgf1): involved in, IGI with bgs1 PMID:16324155; IEA
- rgf2 (RhoGEF for Rho1 Rgf2): involved in, IGI with bgs1 PMID:16324155; IEA

Further genes annotated to more specific terms (22):
chs1 aah1 chr4 bgl2 gas4 gas2 aah3 gas5 exg1 meu10 smi1 bgs2 bgs4 isp3 mok12 cda1 mde10 mug9 SPOM_SPBC19C7.04C exg3 SPOM_SPBP23A10.11C gas1

GO term: fungal-type cell wall biogenesis
A cellular process that results in the biosynthesis of constituent macromolecules, assembly, and arrangement of constituent parts of a fungal-type cell wall. The fungal-type cell wall contains beta-glucan and may contain chitin.
Identifier: GO:0009272
Parent terms: is a cell wall biogenesis; is a fungal-type cell wall organization or biogenesis
Child terms with annotated genes: fungal-type cell wall polysaccharide biosynthetic process (20); ascospore wall biogenesis (12); fungal-type cell wall beta-glucan metabolic process (16); fungal-type cell wall assembly (8)
